Organism: Homo sapiens
Source: miEAA, NPInter precursor

microRNAs (2):
hsa-mir-148a, hsa-mir-148b

microRNA set: APPBP2
